Organism: Mus musculus
Source: miEAA, miRBase Seed family mature

microRNAs (1):
- mmu-miR-6769b-5p

microRNA set: CUGGUGG
